Organism: Homo sapiens
Source: singleCellBase
Tissue: Kidney

Markers, PMID 30858339 (3):
CSF1R, C3, CD74

Cell type: Microglia cells, Kidney
Papers: Reporter_based fate mapping in Human kidney organoids confirms nephron lineage relationships and reveals synchronous nephron formation
